Organism: Rattus norvegicus
Source: Gene Ontology annotations
Aspect: biological process
Further genes annotated only to more specific terms: 1149
Evidence codes: IDA direct assay; IEA electronic annotation; IEP expression pattern; IMP mutant phenotype; IPI physical interaction; ISO sequence orthology

Genes annotated directly (20):
- Aanat (aralkylamine N-acetyltransferase): involved in, IEP PMID:16166080
- Atp5f1b (ATP synthase F1 subunit beta): involved in, IEA
- Avp (arginine vasopressin): involved in, IEP PMID:12910263
- Calr (calreticulin): involved in, IEP PMID:10833321
- Cd40 (CD40 molecule): involved in, IEP PMID:19457161
- Cd40lg (CD40 ligand): involved in, IEP PMID:26840743
- Crk (CRK proto-oncogene, adaptor protein): involved in, IPI with Pxn PMID:14622258
- Fblim1 (filamin binding LIM protein 1): involved in, IEP PMID:12576095
- Fbn1 (fibrillin 1): involved in, IEA; ISO
- Gal (galanin and GMAP prepropeptide): involved in, IMP PMID:25241055
- Hcrt (hypocretin neuropeptide precursor): involved in, IMP PMID:25241055
- Hnrnpl (heterogeneous nuclear ribonucleoprotein L): involved in, IEP PMID:12576095
- Hsf1 (heat shock transcription factor 1): involved in, IEP PMID:25202991
- Nos3 (nitric oxide synthase 3): involved in, IEP PMID:15525466
- Oprl1 (opioid related nociceptin receptor 1): involved in, IMP PMID:34854073
- Penk (proenkephalin): involved in, IMP PMID:25241055
- Pxn (paxillin): involved in, IPI with Crk PMID:14622258
- Serpinf1 (serpin family F member 1): involved in, IDA PMID:10423332
- Slc34a1 (solute carrier family 34 member 1): involved in, IEP PMID:11532101
- Tsc1 (TSC complex subunit 1): involved in, IEP PMID:31787541

Genes annotated directly: acts upstream of or within, ISO (7):
Carns1, Col6a1, Abcc2, Abcc9, Fchsd1, Mrgprx3, Slco1b2

GO term: response to peptide
Any process that results in a change in state or activity of a cell or an organism (in terms of movement, secretion, enzyme production, gene expression, etc.) as a result of a peptide stimulus.
Identifier: GO:1901652
Parent terms: is a response to chemical
Child terms with annotated genes: response to cytokine (1149); cellular response to peptide (15)
